Organism: Xenopus laevis
Source: Alliance of Genome Resources disease annotations
Evidence codes: IEA electronic annotation

Associated genes (2):
- alx1.S (ALX homeobox 1 S homeolog): implicated via orthology, IEA based on ALX1 (Hsa)
- alx1.L (ALX homeobox 1 L homeolog): implicated via orthology, IEA based on ALX1 (Hsa)

Disease: frontonasal dysplasia 3
A frontonasal dysplasia that has material basis in homozygous mutation in the ALX1 gene on chromosome 12q21.
Identifier: DOID:0081047
Synonyms: ALX1-RELATED CONDITION; FND3; FRONTONASAL DYSPLASIA - SEVERE MICROPHTHALMIA - SEVERE FACIAL CLEFTING SYNDROME
Parent terms: is a autosomal recessive disease; is a frontonasal dysplasia; is a intellectual disability; is a microphthalmia; is a cleft palate; is a Hypertelorism
